# transmembrane receptor protein tyrosine kinase activator activity (GO:0030297)

Organism: Rattus norvegicus
Source: miEAA, GO Annotations indirect mature

microRNAs (4):
- rno-let-7d-5p
- rno-miR-1-3p
- rno-miR-206-3p
- rno-miR-320-3p
